iModulon: CbrB iModulon
Species: Pseudomonas aeruginosa PAO1
Database: iModulonDB, dataset precise364
Regulator: CbrB
Function: Polyamine catabolism
Category: Amino Acid and Nucleotide Biosynthesis
Overlap with the known regulon: precision 18%, recall 38%
Method: independent component analysis of an RNA expression compendium
Expression variance explained: 0.35%

Member genes:
- gabD (PA0265): glutarate-semialdehyde dehydrogenase DavD [Energy production and conversion]
- PA0266: 5-aminovalerate aminotransferase DavT [Amino acid transport and metabolism]
- spuI (PA0296): glutamine synthetase [Amino acid transport and metabolism]
- spuA (PA0297): glutamine amidotransferase [Function unknown]
- spuB (PA0298): glutamine synthetase [Amino acid transport and metabolism]
- spuC (PA0299): aminotransferase [Amino acid transport and metabolism]
- PA1742: amidotransferase [Nucleotide transport and metabolism]
- PA2040: glutamine synthetase [Amino acid transport and metabolism]
- PA2041: amino acid permease [Amino acid transport and metabolism]
- PA2776: hypothetical protein [Amino acid transport and metabolism]
- PA3356: hypothetical protein [Amino acid transport and metabolism]
- PA5309: oxidoreductase [Amino acid transport and metabolism]
- PA5312: aldehyde dehydrogenase [Energy production and conversion]
- PA5313: omega amino acid--pyruvate transaminase [Amino acid transport and metabolism]
- PA5314: hypothetical protein [Function unknown]
- PA5522: glutamine synthetase [Amino acid transport and metabolism]
- PA5523: aminotransferase [Amino acid transport and metabolism]
